Organism: Homo sapiens
Source: Human Phenotype Ontology gene annotations

Genes with this phenotype in their diseases (11):
- CACNA2D1 (calcium voltage-gated channel auxiliary subunit alpha2delta 1): developmental and epileptic encephalopathy 110 (OMIM:620149, 1/2)
- KCNC2 (potassium voltage-gated channel subfamily C member 2): developmental and epileptic encephalopathy 103 (OMIM:619913, 2/8)
- SRPX2 (sushi repeat containing protein X-linked 2): Rolandic epilepsy-speech dyspraxia syndrome (ORPHA:163721, frequent)
- MDGA2 (MAM domain containing glycosylphosphatidylinositol anchor 2): developmental and epileptic encephalopathy 122 (OMIM:621608, 1/7)
- SCN2A (sodium voltage-gated channel alpha subunit 2): Self-limited neonatal/infantile epilepsy (ORPHA:140927, very rare)
- TRPM3 (transient receptor potential cation channel subfamily M member 3): neurodevelopmental disorder with hypotonia, dysmorphic facies, and skeletal anomalies, with or without seizures (OMIM:620224, 1/7)
- ITPR1 (inositol 1,4,5-trisphosphate receptor type 1): spinocerebellar ataxia type 29 (OMIM:117360, 2/2)
- TRIM8 (tripartite motif containing 8): focal segmental glomerulosclerosis and neurodevelopmental syndrome (OMIM:619428, 1/5)
- GRIN2A (glutamate ionotropic receptor NMDA type subunit 2A): epilepsy, focal, with speech disorder and with or without impaired intellectual development (OMIM:245570, 33/69); Rolandic epilepsy-speech dyspraxia syndrome (ORPHA:163721, frequent); Landau-Kleffner syndrome (ORPHA:98818, very frequent); 1 more
- CNKSR2 (connector enhancer of kinase suppressor of Ras 2): intellectual developmental disorder, X-linked, syndromic, Houge type (OMIM:301008, 5/6)
- KCNQ2 (potassium voltage-gated channel subfamily Q member 2): Self-limited neonatal/infantile epilepsy (ORPHA:140927, very rare)

Phenotype: Continuous spike and waves during slow sleep
Diffuse, bilateral and recently also unilateral or focal localization spike-wave occurring in slow sleep or non-rapid eye movement sleep.
Identifier: HP:0031491
Synonyms: CSWS; Electrical status epilepticus during slow-wave sleep
Parent terms: is a Interictal EEG abnormality
